Relations of Homo sapiens ST14 in curated interaction databases, through Pathway Commons

ST14 interacts with ADAM10 (BioGRID) [PMID 33961781]; ADAM30 (BioGRID) [PMID 33961781]; ADAM9 (BioGRID) [PMID 33961781]; ADAMTS1 (BioGRID) [PMID 33961781]; ADAMTS15 (BioGRID) [PMID 33961781]; ADPGK (BioGRID) [PMID 33961781]; AGA (BioGRID) [PMID 33961781]; AHNAK (IntAct/BioGRID) [PMID 30021884]; AKT1 (IntAct/BioGRID) [PMID 25640309]; ALG12 (BioGRID) [PMID 33961781]; ALG9 (BioGRID) [PMID 33961781]; ANKRD46 (BioGRID) [PMID 33961781]; APC (IntAct/BioGRID) [PMID 25640309]; APLP2 (BioGRID) [PMID 33961781]; APP (BioGRID) [PMID 33961781]; ASIC4 (BioGRID) [PMID 33961781]; ATRN (BioGRID) [PMID 33961781]; B4GALT1 (BioGRID) [PMID 33961781]; B4GALT2 (BioGRID) [PMID 33961781]; B4GALT7 (BioGRID) [PMID 33961781]; BACE2 (BioGRID) [PMID 33961781]; BCHE (BioGRID) [PMID 33961781]; BTNL2 (BioGRID) [PMID 33961781]; C1GALT1 (BioGRID) [PMID 33961781]; C1GALT1C1 (BioGRID) [PMID 33961781].
ST14 interacts with CASP8 (IntAct/BioGRID) [PMID 25640309]; CD55 (BioGRID) [PMID 33961781]; CDCP1 (HPRD) [PMID 16007225]; CDKN2C (IntAct/BioGRID) [PMID 25640309]; CFC1 (BioGRID) [PMID 33961781]; CHEK2 (IntAct/BioGRID) [PMID 25640309]; CHID1 (BioGRID) [PMID 33961781]; CLEC2B (BioGRID) [PMID 33961781]; COCH (BioGRID) [PMID 33961781]; CPE (BioGRID) [PMID 33961781]; CRELD2 (BioGRID) [PMID 33961781]; CRIM1 (BioGRID) [PMID 33961781]; CRISPLD1 (BioGRID) [PMID 33961781]; CTSV (BioGRID) [PMID 33961781]; DDOST (BioGRID) [PMID 33961781]; DIPK1A (BioGRID) [PMID 33961781]; DIPK2A (BioGRID) [PMID 33961781]; DNAJB9 (BioGRID) [PMID 33961781]; DNASE1L1 (BioGRID) [PMID 33961781]; DPY19L4 (BioGRID) [PMID 33961781]; ECEL1 (BioGRID) [PMID 33961781]; EFNA5 (BioGRID) [PMID 33961781]; EGFL7 (BioGRID) [PMID 33961781]; EIF2AK3 (BioGRID) [PMID 33961781]; EIF5A2 (BioGRID) [PMID 33961781].
ST14 interacts with ELSPBP1 (BioGRID) [PMID 33961781]; EMC1 (BioGRID) [PMID 33961781]; ENTPD7 (BioGRID) [PMID 33961781]; EOGT (BioGRID) [PMID 33961781]; EPHB4 (BioGRID) [PMID 33961781]; ERO1B (BioGRID) [PMID 33961781]; F2RL1 (HPRD) [PMID 10831593]; FAM131B (BioGRID) [PMID 33961781]; FAM3C (BioGRID) [PMID 33961781]; FBLN1 (BioGRID) [PMID 33961781]; FBLN5 (BioGRID) [PMID 33961781]; FBN1 (BioGRID) [PMID 33961781]; FBN2 (BioGRID) [PMID 33961781]; FBXO2 (BioGRID) [PMID 33961781]; FEM1A (BioGRID) [PMID 33961781]; FKBP2 (BioGRID) [PMID 33961781]; FKBP7 (BioGRID) [PMID 33961781]; GALNT16 (BioGRID) [PMID 33961781]; GALNT2 (BioGRID) [PMID 33961781]; GALNT3 (BioGRID) [PMID 33961781]; GALNT6 (BioGRID) [PMID 33961781]; GALNT7 (BioGRID) [PMID 33961781]; GAS6 (BioGRID) [PMID 33961781]; GCNT1 (BioGRID) [PMID 33961781]; GLB1L2 (BioGRID) [PMID 33961781].
ST14 interacts with GLG1 (BioGRID) [PMID 33961781]; GLMP (BioGRID) [PMID 33961781]; GLT8D2 (BioGRID) [PMID 33961781]; GPC2 (BioGRID) [PMID 33961781]; GPC3 (BioGRID) [PMID 33961781]; GPC4 (BioGRID) [PMID 33961781]; GPC6 (BioGRID) [PMID 33961781]; GRAMD1A (BioGRID) [PMID 33961781]; GXYLT1 (BioGRID) [PMID 33961781]; HAPLN3 (BioGRID) [PMID 33961781]; HGF (HPRD) [PMID 12372819]; HLA-C (BioGRID) [PMID 33961781]; HLA-G (BioGRID) [PMID 33961781]; HRAS (BioGRID) [PMID 30639242]; HS6ST2 (BioGRID) [PMID 33961781]; IGF2R (BioGRID) [PMID 33961781]; IGFBP2 (BioGRID) [PMID 33961781]; IGFBP7 (IntAct) [PMID 22750143]; IGSF3 (BioGRID) [PMID 33961781]; IGSF8 (BioGRID) [PMID 33961781]; IL6ST (BioGRID) [PMID 33961781]; INHBE (BioGRID) [PMID 33961781]; ITGA5 (BioGRID) [PMID 33961781]; ITGA6 (BioGRID) [PMID 33961781]; JAG2 (BioGRID) [PMID 33961781].
ST14 interacts with JPH1 (BioGRID) [PMID 33961781]; KIAA0319L (BioGRID) [PMID 33961781]; KLK15 (BioGRID) [PMID 33961781]; KRAS (BioGRID) [PMID 30639242]; LAMA3 (BioGRID) [PMID 33961781]; LAMB1 (BioGRID) [PMID 33961781]; LDLR (BioGRID) [PMID 33961781]; LINGO1 (BioGRID) [PMID 33961781]; LIPT2 (BioGRID) [PMID 33961781]; LMAN1 (BioGRID) [PMID 33961781]; LMF2 (BioGRID) [PMID 33961781]; LNPEP (BioGRID) [PMID 33961781]; LRP11 (BioGRID) [PMID 33961781]; LSR (BioGRID) [PMID 33961781]; LYPD4 (BioGRID) [PMID 33961781]; LYZL1 (BioGRID) [PMID 33961781]; MAN1A1 (BioGRID) [PMID 33961781]; MAN2A1 (BioGRID) [PMID 33961781]; MET (BioGRID) [PMID 33961781]; MFGE8 (BioGRID) [PMID 33961781]; MGAT1 (BioGRID) [PMID 33961781]; MGAT2 (BioGRID) [PMID 33961781]; MR1 (BioGRID) [PMID 33961781]; MST1 (IntAct) [PMID 22087277, 25193665]; MYC (BIND) [PMID 12808131].
ST14 interacts with NDST1 (BioGRID) [PMID 33961781]; NECTIN2 (BioGRID) [PMID 33961781]; NETO2 (BioGRID) [PMID 33961781]; NOMO1 (BioGRID) [PMID 33961781]; NOMO3 (BioGRID) [PMID 33961781]; NOTCH2 (IntAct/BioGRID) [PMID 25640309, 33961781]; NOTCH3 (BioGRID) [PMID 33961781]; NRP2 (BioGRID) [PMID 33961781]; NTN1 (BioGRID) [PMID 33961781]; OAF (BioGRID) [PMID 33961781]; OGFOD3 (BioGRID) [PMID 33961781]; P2RX2 (BioGRID) [PMID 33961781]; PAM (BioGRID) [PMID 33961781]; PCOLCE2 (BioGRID) [PMID 33961781]; PCSK5 (BioGRID) [PMID 33961781]; PDGFC (BioGRID) [PMID 22035541]; PDIA5 (BioGRID) [PMID 33961781]; PHB1 (IntAct/BioGRID) [PMID 25640309]; PLAC1 (BioGRID) [PMID 33961781]; PLAT (BioGRID) [PMID 33961781]; PLAU (HPRD) [PMID 10962009]; PLXNA2 (BioGRID) [PMID 33961781]; POGLUT1 (BioGRID) [PMID 33961781]; POMT1 (BioGRID) [PMID 33961781]; PRG2 (BioGRID) [PMID 33961781].
ST14 interacts with PRKCI (BioGRID) [PMID 33961781]; PTPRS (BioGRID) [PMID 33961781]; RAB5A (IntAct/BioGRID) [PMID 31980649]; RAD51 (IntAct/BioGRID) [PMID 25640309]; RFNG (BioGRID) [PMID 33961781]; RGS16 (IntAct/BioGRID) [PMID 21988832]; RNASE4 (BioGRID) [PMID 33961781]; RPL23 (BioGRID) [PMID 33961781]; SEL1L3 (BioGRID) [PMID 33961781]; SEMA3C (BioGRID) [PMID 33961781]; SEMA6A (BioGRID) [PMID 33961781]; SERPINE2 (BioGRID) [PMID 33961781]; SERPINF1 (BioGRID) [PMID 33961781]; SERPINI1 (BioGRID) [PMID 33961781]; SFTPC (BioGRID) [PMID 33961781]; SLIT2 (BioGRID) [PMID 33961781]; SLURP1 (BioGRID) [PMID 33961781]; SMAD4 (BioGRID) [PMID 31932471]; SMOC1 (BioGRID) [PMID 33961781]; SPINK1 (BioGRID) [PMID 33961781]; SPINT1 (BioGRID/HPRD) [PMID 10373425]; SPINT2 (BioGRID) [PMID 33961781]; SPON1 (BioGRID) [PMID 33961781]; SQSTM1 (BioGRID) [PMID 33961781]; ST6GALNAC4 (BioGRID) [PMID 33961781].
ST14 interacts with ST8SIA5 (BioGRID) [PMID 33961781]; STC2 (BioGRID) [PMID 33961781]; STK11 (IntAct/BioGRID) [PMID 25640309]; SULF1 (BioGRID) [PMID 33961781]; TAFAZZIN (BioGRID) [PMID 33961781]; TGFB1 (IntAct/BioGRID) [PMID 25640309]; TGFBR3 (BioGRID) [PMID 33961781]; TIMP3 (BioGRID) [PMID 33961781]; TLL2 (BioGRID) [PMID 33961781]; TM9SF2 (BioGRID) [PMID 33961781]; TMEM106A (BioGRID) [PMID 33961781]; TMEM39A (BioGRID) [PMID 33961781]; TMEM59L (BioGRID) [PMID 33961781]; TMEM67 (BioGRID) [PMID 33961781]; TMEM87B (BioGRID) [PMID 33961781]; TMX4 (BioGRID) [PMID 33961781]; TOP3B (BioGRID) [PMID 35748872]; TOR1A (BioGRID) [PMID 33961781]; TOR2A (BioGRID) [PMID 33961781]; TOR3A (BioGRID) [PMID 33961781]; TUBA4A (BioGRID) [PMID 33961781]; TUSC3 (BioGRID) [PMID 33961781]; TXNDC11 (BioGRID) [PMID 33961781]; UGT1A7 (BioGRID) [PMID 33961781]; UGT3A2 (BioGRID) [PMID 33961781].
ST14 interacts with UGT8 (BioGRID) [PMID 33961781]; ULBP3 (BioGRID) [PMID 33961781]; UST (BioGRID) [PMID 33961781]; VCAN (BioGRID) [PMID 33961781]; VEGFB (BioGRID) [PMID 33961781]; VLDLR (BioGRID) [PMID 33961781]; WNT3A (BioGRID) [PMID 33961781]; WNT5A (BioGRID) [PMID 33961781]; ZNF664 (BioGRID) [PMID 33961781].